PMC2826212__F2
Homo sapiens, Harmonizome dataset PFOCR Pathway Figure Associations 2023

An intricate gene regulatory network controls OL differentiation (Pathway Figure Optical Character Recognition, )

Study: PMC2826212
Link: https://pfocr.wikipathways.org/figures/PMC2826212__F2.html
Set type: pathway

Genes (10):
- ID4 (inhibitor of DNA binding 4)
- HES5 (hes family bHLH transcription factor 5)
- YY1 (YY1 transcription factor)
- SOX10 (SRY-box transcription factor 10)
- OLIG2 (oligodendrocyte transcription factor 2)
- TCF7L2 (transcription factor 7 like 2)
- HDAC2 (histone deacetylase 2)
- OLIG1 (oligodendrocyte transcription factor 1)
- HDAC1 (histone deacetylase 1)
- ID2 (inhibitor of DNA binding 2)
